NONHSAG033712
Homo sapiens, miEAA, NPInter mature

microRNAs (10):
- hsa-miR-708-3p
- hsa-miR-1197
- hsa-miR-331-3p
- hsa-miR-130b-3p
- hsa-miR-320b
- hsa-miR-19b-1-5p
- hsa-miR-6884-5p
- hsa-miR-520f-3p
- hsa-miR-455-3p
- hsa-miR-1224-3p
